OLODATEROL
Homo sapiens, Harmonizome dataset DGIdb Drug Targets 2026

A member of the class of benzoxazine that is 6-hydroxy-1,4-benzoxazin-3-one in which the hydrogen at position 4 is replaced by a (1R)-1-hydroxy-2-{[1-(4-methoxyphenyl)-2-methylpropan-2-yl]amino}ethyl group. Used (as its hydrochloride salt) for long-term treatment of airflow obstruction in patients with chronic obstructive pulmonary disease including chronic bronchitis and/or emphysema. (Chemical Entities of Biological Interest Ontology, CHEBI_82700)

Link: https://dgidb.org/results?searchType=drug&searchTerms=OLODATEROL
Set type: drug
Association: protein-drug associations by data aggregation and curation
Measurement: association by data aggregation

Genes (1):
- ADRB2 (adrenoceptor beta 2)
